Organism: Canis lupus familiaris
Source: Gene Ontology annotations
Aspect: biological process
Evidence codes: IEA electronic annotation

Genes annotated directly (3):
- STARD4 (StAR related lipid transfer domain containing 4): involved in, IEA
- NR1D1 (nuclear receptor subfamily 1 group D member 1): involved in, IEA
- STAR (steroidogenic acute regulatory protein): involved in, IEA

GO term: positive regulation of bile acid biosynthetic process
Any process that activates or increases the frequency, rate or extent of the chemical reactions and pathways resulting in the formation of bile acids.
Identifier: GO:0070859
Synonyms: positive regulation of bile acid anabolism; positive regulation of bile acid biosynthesis; positive regulation of bile acid formation; positive regulation of bile acid synthesis; up regulation of bile acid biosynthetic process; up-regulation of bile acid biosynthetic process
Parent terms: is a positive regulation of steroid biosynthetic process; is a positive regulation of small molecule metabolic process; is a regulation of bile acid biosynthetic process
Regulates: positively regulates bile acid biosynthetic process
